AKT3 (Homo sapiens): relations recorded in curated interaction databases

AKT3 interacts with ABHD15 (BioGRID) [PMID 33961781]; AFAP1 (IntAct/BioGRID) [PMID 30833792]; AKT1 (IntAct/BioGRID) [PMID 28514442, 33961781]; AKT2 (IntAct/BioGRID) [PMID 34591612]; AP2B1 (IntAct/BioGRID) [PMID 30833792]; BASP1 (IntAct/BioGRID) [PMID 32707033]; CALD1 (IntAct/BioGRID) [PMID 30833792]; CAPZB (IntAct/BioGRID) [PMID 30833792]; CASP3 (IntAct/BioGRID) [PMID 17544405, 25241761]; CCNA2 (IntAct/DIP) [PMID 24670654]; CD44 (IntAct/BioGRID) [PMID 30833792]; CDC37 (IntAct/BioGRID) [PMID 12176997, 25036637, 28514442, 33961781]; CHP1 (IntAct/BioGRID) [PMID 34591612]; COBL (IntAct/BioGRID) [PMID 30833792]; COL1A1 (IntAct/BioGRID) [PMID 32707033]; COPA (IntAct/BioGRID) [PMID 30833792]; CRYAA (BioGRID) [PMID 24453475]; CUL1 (BioGRID) [PMID 29103612]; DAB2 (IntAct/BioGRID) [PMID 30833792]; DOCK7 (IntAct/BioGRID) [PMID 30833792]; EIF4EBP1 (BioGRID) [PMID 26344197]; FBXO7 (BioGRID) [PMID 27503909]; FKBP5 (IntAct/BioGRID) [PMID 28514442, 33961781]; FLNA (IntAct/BioGRID) [PMID 30833792]; FLOT2 (IntAct/BioGRID) [PMID 30833792].
AKT3 interacts with GSK3B (BioGRID) [PMID 15678105, 27563096]; GSN (IntAct/BioGRID) [PMID 30833792]; HDGF (IntAct/BioGRID) [PMID 32707033]; HERC1 (BioGRID) [PMID 33961781]; HMGCS1 (BioGRID) [PMID 19953087]; HMGN1 (IntAct/BioGRID) [PMID 32707033]; HSP90AA1 (IntAct/BioGRID) [PMID 25036637, 28514442, 33961781]; HSP90AA4P (IntAct) [PMID 28514442]; HSP90AA5P (IntAct/BioGRID) [PMID 28514442, 33961781]; HSP90AB1 (IntAct/BioGRID) [PMID 28514442, 33961781]; HSP90AB3P (IntAct/BioGRID) [PMID 28514442, 33961781]; HSP90AB4P (IntAct/BioGRID) [PMID 28514442, 33961781]; IWS1 (BioGRID) [PMID 24462114]; KCNE3 (BioGRID) [PMID 33961781]; KCTD12 (BioGRID) [PMID 28869606]; KRT32 (IntAct/BioGRID) [PMID 34591612]; MARCKS (IntAct/BioGRID) [PMID 32707033]; MICAL3 (IntAct/BioGRID) [PMID 30833792]; MYL9 (IntAct/BioGRID) [PMID 30833792]; MYO1B (IntAct/BioGRID) [PMID 30833792]; NEDD4 (BioGRID) [PMID 19953087]; NEDD4L (BioGRID) [PMID 19953087]; NSF (IntAct/BioGRID) [PMID 34591612]; NUDCD1 (IntAct) [PMID 25036637]; PDE3B (BioGRID) [PMID 33961781].
AKT3 interacts with PDPK1 (HPRD) [PMID 12162751]; PFKP (BioGRID) [PMID 29038421]; PHKA1 (BioGRID) [PMID 28514442, 33961781]; PIANP (IntAct/BioGRID) [PMID 28514442, 33961781]; PKM (IntAct) [PMID 24606918]; PLEKHG3 (IntAct/BioGRID) [PMID 30833792]; PLEKHO1 (BioGRID) [PMID 17942896]; PPP2CA (BioGRID) [PMID 27563096]; PRKCD (HPRD) [PMID 12162751]; PRKCZ (IntAct/BioGRID/HPRD) [PMID 12162751, 25241761]; PRMT6 (IntAct/BioGRID) [PMID 28514442, 33961781]; PTMS (IntAct/BioGRID) [PMID 32707033]; RIGI (BioGRID) [PMID 32513696]; RPE (BioGRID) [PMID 26344197]; RPL37A (IntAct/BioGRID) [PMID 30833792]; S100A3 (IntAct/BioGRID) [PMID 34591612]; SNX8 (IntAct/BioGRID) [PMID 28514442, 33961781]; TCL1A (BIND/BioGRID/HPRD) [PMID 11707444]; TOX2 (IntAct/BioGRID) [PMID 28514442, 33961781]; TPM1 (IntAct/BioGRID) [PMID 30833792]; TPM4 (IntAct/BioGRID) [PMID 30833792]; TSC2 (HPRD) [PMID 12167664]; TSEN2 (BioGRID) [PMID 33961781]; TTC3 (IntAct/BioGRID) [PMID 20059950]; VIRMA (BioGRID) [PMID 29507755].
AKT3 interacts with WDR1 (IntAct/BioGRID) [PMID 30833792].